# PMC2605487__F2

Organism: Homo sapiens
Source: Harmonizome dataset PFOCR Pathway Figure Associations 2024
Set type: pathway
Association: protein-pathway associations extracted from figures in published literature
Measurement: association by literature curation

Signalling pathways involved in the induction of astrocyte specification/differentiation (Pathway Figure Optical Character Recognition, )

Genes (7):
- CNTF (ciliary neurotrophic factor)
- GFAP (glial fibrillary acidic protein)
- LIF (LIF interleukin 6 family cytokine)
- LIFR (LIF receptor subunit alpha)
- SMAD1 (SMAD family member 1)
- SMAD4 (SMAD family member 4)
- STAT3 (signal transducer and activator of transcription 3)

Study: PMC2605487
Link: https://pfocr.wikipathways.org/figures/PMC2605487__F2.html
